CLEC12B
Homo sapiens, miEAA, miRTarBase mature

microRNAs (28):
hsa-miR-20a-5p hsa-miR-454-3p hsa-miR-130a-3p hsa-miR-3160-3p hsa-miR-3609 hsa-miR-519d-3p hsa-miR-519c-3p hsa-miR-301b-3p hsa-miR-577 hsa-miR-130b-3p hsa-miR-4796-3p hsa-miR-93-5p hsa-miR-3133 hsa-miR-106b-5p hsa-miR-4487 hsa-miR-20b-5p hsa-miR-186-5p hsa-miR-301a-3p hsa-miR-558 hsa-miR-519b-3p hsa-miR-4295 hsa-miR-526b-3p hsa-miR-3666 hsa-miR-17-5p hsa-miR-556-5p
hsa-miR-548ah-5p hsa-miR-519a-3p hsa-miR-106a-5p
